Relations of Homo sapiens CDK9 in MSigDB transcription factor motif sets, through Pathway Commons

CDK9 has its expression controlled by E2F1; GABPA; GABPB2; GTF3A; MAFG; MAZ; NFE2; NFE2L1; OR5I1; PAX4; PAX5; TCF3; TFAP2A; TFAP2C; ZBTB14.